Organism: Homo sapiens
Source: ChEA3 tissue library, colon
Content: genes co-expressed with the factor in samples of this tissue

Co-expressed genes (300):
SIRT1, RLF, PPP4R2, RRN3, ULBP3, PALS2, DNA2, FBXO33, PITHD1, RP11-728K20.1, ZNF878, RP11-1035H13.3, SBNO1, RPL32P29, MATCAP2, ZNF670, PLLP, RBM27, FANCM, RPSAP61, POLR2B, RANBP6, RBAK, BAZ1A, ZBTB11,
RP11-355O1.7, HSF2, HOMER1, RPL26, ZNF77, CAMSAP1, RPL17P22, NUP133, TYW1, CCSAP, ZNF204P, SUPV3L1, RPL4, ZNF597, ATP6V1A, MAN1A2, CBX8, DIS3, HSP90AA6P, RPS18, STOX1, CDC14B, ADNP2, ZNF263, KLHL15,
RP11-723O4.6, RPL6, TFAM, ZSCAN21, SETD3, KCNB2, ZNF92, ZNF286A, RBBP5, RPL36AP15, RIMBP3C, OSBPL8, TAF4B, SMU1, FNIP1, EIF4B, DDX50, ZKSCAN4, YME1L1, RP11-496I2.5, EIF4BP7, GATC, RFC1, LIN54, EIF2S1,
TYW1B, ZNF473, WDR45BP1, H2AZ2, WDHD1, PPA1, ARL13B, GAS2L3, TMX2P1, EEF1A1P4, IFNWP2, DPY19L1P2, SAR1A, SPATA31H1, PPIL4, GTF2IP5, MICU1, POLR1F, PLEKHA8, PRKCI, SDE2, TIGD3, EML5, RABEP1, RPS3A,
AMD1, USP1, TXNRD3, SMG8, WDR47, ZFP1, ZNF35, EEF1A1P9, EEF1GP1, PMS2P6, TNPO1, RPL22L1, DDX21, ZBTB46, UBE3C, SMARCA5, FAM220A, RTN4R, CDKL4, ZKSCAN5, MEX3C, AASDH, INTS2, ZNF12, IARS2,
SOCS7, NOC3L, RGS9BP, SPAST, STAG1, S100A5, RP11-863K10.4, ZSCAN12P1, NUP58, LRPPRC, ZNF443, SNIP1, CCNT1, ERCC6L, NSMCE3, DLGAP5, G3BP2, SLC25A52, TRIM37, SLC39A9, EXOC8, ZBTB41, AGTPBP1, SNX25, H2AC25,
RLIM, ATP6V1H, RP11-667F9.1, PSMC6, SGPP1, LMBR1, SLC39A6, TGS1, SNRNP48, RPS7, ZNF146, GLCE, CCDC126, FASTKD5, KIF11, SMARCAD1, RPL5, CDYL, TMEM38B, ANXA1, BTBD1, FAM53A, SRP54, CEP192, NKRF,
H2BC27P, HSPA4, EEF2, MORC3, CDCA2, RARS1, RBBP8, RPL4P6, NUTM2E, ABCE1, WIPI2, TFRC, BAG4, AD000091.3, ELOVL3, H2BC12L, RSL24D1, ZNF165, VRK1, EXOC5, MOAP1, TNPO3, RP11-342M1.6, MIOS, NUP50,
ZNF410, EPOP, RPL37A, TRIT1, BAG5, H2BC12, FBXO28, TRIM23, LL0XNC01-131B10.2, RSL1D1, ATF4P4, IRX2, AL022067.1, RANBP2, NUTM2F, ZMYM1, FBXO45, KATNA1, H1-2, TMEM64, RP11-1378G18.1, POLH, CFAP161, ACTR6, SAMD8,
DBF4, MFAP3L, WAPL, ANKIB1, TOPORS, TENT4B, AK3P3, ETF1, ZNF124, EEF1A1P1, H1-6, NKX2-5, DYNC1LI1, IFNA1, ATG16L1, KLK7, ATP6V1E2, MEX3D, FANCB, HBS1L, DHX9, CHD8, UBA6, MAK16, MSX2,
PRDX1, CSNK1A1, XPOTP1, H3C6, SPTY2D1, TMEM81, SOX8, MBOAT2, MINDY2, RP11-651P23.4, ULBP1, SLC18B1, MSH2, RAET1L, ALKBH8, TOMM70, AHCTF1, ZBTB6, KIAA1143, NUP98, TWF1P1, RCOR1, PMS2, GPER1, CLPX,
CCDC138, ESYT2, DBR1, THUMPD3, LRRC8E, C4orf46, PGM2, NARS1, KIF14, H2BP1, THAP12, OPA1, NKIRAS1, TRMT61B, GTF2B, ALKBH5, ACTR8, PDIK1L, MEMO1P1, GRSF1, TRAPPC6B, ANLN, H2BC5, RPS6, SLCO1B7

Transcription factor: ZNF184 (zinc finger protein 184)
